Gene list: SPECC1L
Species: Homo sapiens
Database: Enrichr library BioPlex 2017
Set type: proteins that physically interact with the named protein or belong to its complex
Resource: http://bioplex.hms.harvard.edu/

Genes (20):
- AP2M1 (adaptor related protein complex 2 subunit mu 1)
- ATMIN (ATM interactor)
- CCNJ (cyclin J)
- CHRNA9 (cholinergic receptor nicotinic alpha 9 subunit)
- DUSP22 (dual specificity phosphatase 22)
- FEZ1 (fasciculation and elongation protein zeta 1)
- FSCN2 (fascin actin-bundling protein 2, retinal)
- FSD1 (fibronectin type III and SPRY domain containing 1)
- G2E3 (G2/M-phase specific E3 ubiquitin protein ligase)
- LPXN (leupaxin)
- NFKBIA (NFKB inhibitor alpha)
- RCN1 (reticulocalbin 1)
- RPL15 (ribosomal protein L15)
- SLC25A41 (solute carrier family 25 member 41)
- SLC30A6 (solute carrier family 30 member 6)
- SPC25 (SPC25 component of NDC80 kinetochore complex)
- STN1 (STN1 subunit of CST complex)
- VAV1 (vav guanine nucleotide exchange factor 1)
- ZNF219 (zinc finger protein 219)
- ZNF785 (zinc finger protein 785)
